Organism: Homo sapiens
Source: Human Protein Atlas

Genes (4):
AFMID, IDO2, TDO2, IDO1

Gene class: Tryptophan catabolism
